# Mxra7

Organism: Mus musculus
Source: miEAA, miRTarBase mature

microRNAs (3):
- mmu-miR-124-3p
- mmu-miR-3075-5p
- mmu-miR-703
